Organism: Caenorhabditis elegans
Source: Gene Ontology annotations
Aspect: biological process
Evidence codes: IMP mutant phenotype

Genes annotated directly (1):
- exc-6 (Excretory canal abnormal protein 6): involved in, IMP (occurs in excretory cell) PMID:25771894

GO term: positive regulation of actin filament binding
Any process that activates or increases the frequency, rate or extent of actin filament binding.
Identifier: GO:1904531
Synonyms: positive regulation of F-actin binding; up regulation of actin filament binding; up regulation of F-actin binding; up-regulation of actin filament binding; up-regulation of F-actin binding; upregulation of actin filament binding
Parent terms: is a positive regulation of protein binding
